microRNA set: MIS18BP1
Species: Homo sapiens
Database: miEAA, NPInter precursor

microRNAs (4):
hsa-mir-122, hsa-mir-194-2, hsa-mir-206, hsa-mir-6807
